# mRNA splicing

Organism: Rattus norvegicus
Source: PANTHER Pathway, Enrichment Map gene sets
Note: members projected from human orthologs

Genes (5):
- Prpf3 (pre-mRNA processing factor 3)
- Snrnp40 (small nuclear ribonucleoprotein U5 subunit 40)
- Snrpa (small nuclear ribonucleoprotein polypeptide A)
- Snrpb2 (small nuclear ribonucleoprotein polypeptide B2)
- Zrsr2 (zinc finger (CCCH type), RNA binding motif and serine/arginine rich 2)

Identifier: P00058
